# TUFT1

Organism: Homo sapiens
Source: Harmonizome dataset Pathway Commons Protein-Protein Interactions
Set type: interacting protein
Association: protein-protein associations from low-throughput or high-throughput protein-protein interaction data
Measurement: association by data aggregation

tuftelin 1. Tuftelin is an acidic protein that is thought to play a role in dental enamel mineralization and is implicated in caries susceptibility. It is also thought to be involved with adaptation to hypoxia, mesenchymal stem cell function, and neurotrophin nerve growth factor mediated neuronal differentiation. [provided by RefSeq, Aug 2014] (NCBI Entrez Gene Database, 7286)

Genes (16):
NSMCE2, SMC5, TFIP11, TRIM27, ELAVL1, BIRC2, TAF1, NME7, NSMCE3, NSMCE4A, SMC6, HNF4A, ABCD3, UBC, RAD18, NSMCE1

Link: http://www.ncbi.nlm.nih.gov/gene/7286
